Set: trim63
Organism: Homo sapiens
Source: Harmonizome dataset GeneRIF Biological Term Annotations
Set type: biological term
Association: gene-biological term associations from literature-supported statements describing functions of genes
Measurement: association by literature curation
tripartite motif containing 63, E3 ubiquitin protein ligase. This gene encodes a member of the RING zinc finger protein family found in striated muscle and iris. The product of this gene is an E3 ubiquitin ligase that localizes to the Z-line and M-line lattices of myofibrils. This protein plays an important role in the atrophy of skeletal and cardiac muscle and is required for the degradation of myosin heavy chain proteins, myosin light chain, myosin binding protein, and for muscle-type creatine kinase. [provided by RefSeq, Feb 2012] (NCBI Entrez Gene Database, 84676)

Genes (2):
- TRIM3 (tripartite motif containing 3)
- TRIM63 (tripartite motif containing 63)
